# MP_INCREASED_HEART_LEFT_VENTRICLE_POSTERIOR_WALL_THICKNESS

Organism: Mus musculus
Source: MSigDB 2026.2.Mm, Mammalian Phenotype Ontology

increase in the depth of the cardiac wall on the posterior side of the heart left ventricle

Members (7):
Atp2a2 Cmtm3 Cox14 Ecsit Fkbp1b Idua Mmp9

Exact source: MP:0021161
